# idi1

Organism: Homo sapiens
Source: Harmonizome dataset GeneRIF Biological Term Annotations
Set type: biological term
Association: gene-biological term associations from literature-supported statements describing functions of genes
Measurement: association by literature curation

isopentenyl-diphosphate delta isomerase 1. IDI1 encodes a peroxisomally-localized enzyme that catalyzes the interconversion of isopentenyl diphosphate (IPP) to its highly electrophilic isomer, dimethylallyl diphosphate (DMAPP), which are the substrates for the successive reaction that results in the synthesis of farnesyl diphosphate and, ultimately, cholesterol. It has been shown in peroxisomal deficiency diseases such as Zellweger syndrome and neonatal adrenoleukodystrophy that there is reduction in IPP isomerase activity. [provided by RefSeq, Jul 2008] (NCBI Entrez Gene Database, 3422)

Genes (2):
IDI1, IDI2
